Organism: Aspergillus nidulans FGSC A4
Source: Gene Ontology annotations
Aspect: biological process
Evidence codes: IEA electronic annotation

Genes annotated directly (1):
- klpA: involved in, IEA

GO term: plus-end directed microtubule sliding
The movement of one microtubule along another microtubule, where the motion is directed towards the plus ends of the microtubules.
Identifier: GO:0031535
Parent terms: is a microtubule sliding
